Organism: Mus musculus
Source: miEAA, NPInter mature

microRNAs (2):
mmu-miR-182-5p, mmu-miR-96-5p

microRNA set: Pkn2
